Organism: Xenopus tropicalis
Source: Gene Ontology annotations
Aspect: biological process
Evidence codes: IBA biological aspect of ancestor

Genes annotated directly (2):
- slc16a7 (solute carrier family 16 member 7): involved in, IBA
- slc16a1 (solute carrier family 16 member 1): involved in, IBA

GO term: plasma membrane lactate transport
The directed movement of lactate across a plasma membrane.
Identifier: GO:0035879
Synonyms: lactate plasma membrane transport
Parent terms: is a lactate transmembrane transport
